microRNA set: mir-3165
Organism: Homo sapiens
Source: miEAA, miRBase Family precursor

microRNAs (1):
- hsa-mir-3165
